# MILAMELINE

Organism: Homo sapiens
Source: DGIdb

Targets (4):
- CHRM4 (cholinergic receptor muscarinic 4): agonist; GuideToPharmacology
- CHRM3 (cholinergic receptor muscarinic 3): agonist; GuideToPharmacology
- CHRM1 (cholinergic receptor muscarinic 1): agonist; GuideToPharmacology
- CHRM5 (cholinergic receptor muscarinic 5): agonist; GuideToPharmacology
